gamma-tubulin ring complex
Caenorhabditis elegans, Gene Ontology annotations

A complex of gamma tubulin and associated proteins thought to be formed by multimerization of gamma-tubulin small complexes. An example of this structure is found in Schizosaccharomyces pombe.

Identifier: GO:0000931
Synonyms: gamma-TuRC
Parent terms: is a gamma-tubulin complex
Aspect: cellular component
Evidence codes: IBA biological aspect of ancestor

Genes annotated directly (1):
- tbg-1 (Tubulin gamma chain): part of, IBA
